Organism: Homo sapiens
Source: Rat Genome Database disease ontology annotations
Evidence codes: IAGP association of genotype and phenotype

Genes annotated directly (2):
- CDHR1 (cadherin related family member 1): IAGP from ClinVar; IAGP from OMIM; IAGP from ClinVar PMID:16199547; 7 more
- RPE65 (retinoid isomerohydrolase RPE65): IAGP from ClinVar PMID:25741868

Disease: cone-rod dystrophy 15
A cone-rod dystrophy that has material basis in homozygous mutation in the CDHR1 gene on chromosome 10q23.
Identifier: DOID:0111021
Synonyms: CORD15
Parent terms: is a cone-rod dystrophy
